# Alacrima

Organism: Homo sapiens
Source: Enrichr library DisGeNET
Set type: genes associated with a disease
Resource: https://www.disgenet.org

Genes (11):
GMPPA, NGLY1, PAX1, SOX10, FGFR3, POMC, DST, FGF10, AAAS, ELP1, FGFR2
